Organism: Rattus norvegicus
Source: Alliance of Genome Resources disease annotations
Evidence codes: IEA electronic annotation

Associated genes (1):
- Urod (uroporphyrinogen decarboxylase): implicated via orthology, IEA based on urod (Dre)

Disease: hepatoerythropoietic porphyria
An autosomal recessive cutaneous porphyria that is due to a deficiency of UROPORPHYRINOGEN DECARBOXYLASE in both the LIVER and the BONE MARROW. Similar to PORPHYRIA CUTANEA TARDA, this disorder is caused by defects in the fifth enzyme in the 8-enzyme biosynthetic pathway of HEME, but is a homozygous enzyme deficiency with less than 10% of the normal enzyme activity. Cutaneous lesions are severe and mutilating.
Identifier: DOID:5230
Synonyms: erythrohepatic porphyria; erythrohepatic porphyrias; hepatoerythropoietic porphyrias
Parent terms: is a acute porphyria; is a Hepatic Porphyrias
